GO term: RNA polymerase I core factor complex
Species: Rattus norvegicus
Database: Gene Ontology annotations
Description: A RNA polymerase I-specific transcription factor complex that is required for the transcription of rDNA by RNA polymerase I. In yeast the complex consists of Rrn6p, Rrn7p, and Rrn11p.
Identifier: GO:0070860
Parent terms: is a RNA polymerase I transcription regulator complex
Aspect: cellular component
Evidence codes: IBA biological aspect of ancestor; IEA electronic annotation; ISO sequence orthology

Genes annotated directly (2):
- Taf1b (TATA-box binding protein associated factor, RNA polymerase I subunit B): part of, IEA; IBA; ISO
- Taf1c (TATA-box binding protein associated factor, RNA polymerase 1 subunit C): part of, IEA; ISO
